Organism: Rattus norvegicus
Source: Gene Ontology annotations
Aspect: biological process
Evidence codes: IEA electronic annotation; ISO sequence orthology

Genes annotated directly (2):
- Tmbim1 (transmembrane BAX inhibitor motif containing 1): involved in, IEA; ISO
- Smad5 (SMAD family member 5): acts upstream of or within, ISO

GO term: negative regulation of Fas signaling pathway
Any process that stops, prevents or reduces the frequency, rate or extent of Fas signaling pathway.
Identifier: GO:1902045
Synonyms: down regulation of Apo-1 signaling pathway; down regulation of CD95 signaling pathway; down regulation of Fas receptor signaling pathway; down regulation of Fas signaling pathway; down regulation of FasR signaling pathway; down-regulation of Apo-1 signaling pathway
Parent terms: is a negative regulation of signal transduction; is a regulation of Fas signaling pathway
Regulates: negatively regulates Fas signaling pathway
